blunt
Homo sapiens, Harmonizome dataset GeneRIF Biological Term Annotations

Set type: biological term
Association: gene-biological term associations from literature-supported statements describing functions of genes
Measurement: association by literature curation

Genes (14):
RECQL4, TIMP1, COL1A2, UNG, PAWR, FCGR2B, RIGI, MIF, HMGB1, XRCC5, AICDA, PRKG1, MMP9, XRCC6
